PD194152
Homo sapiens, Probes & Drugs

Targets (5):
- CNR1 (cannabinoid receptor 1): inhibitor; covalent
- CTSB (cathepsin B): biochemical pActivity 9.19
- CTSK (cathepsin K): biochemical pActivity 10.96
- CTSL (cathepsin L): biochemical pActivity 9.41
- CTSS (cathepsin S): biochemical pActivity 9.7
